GO term: transporter activator activity
Species: Mus musculus
Database: Gene Ontology annotations
Description: Binds to and increases the activity of a transporter.
Identifier: GO:0141109
Parent terms: is a molecular function activator activity; is a transporter regulator activity
Child terms with annotated genes: channel activator activity (21)
Aspect: molecular function
Evidence codes: IEA electronic annotation; IMP mutant phenotype; ISO sequence orthology

Genes annotated directly (4):
- Sumo1 (small ubiquitin-like modifier 1): enables, IMP (occurs in heart; has input Atp2a2) PMID:21900893
- Stk39 (serine/threonine kinase 39): enables, ISO; IEA
- Pdzk1 (PDZ domain containing 1): enables, ISO
- Tmem237 (transmembrane protein 237): enables, ISO

Genes annotated directly: enables, IEA; ISO (7):
Ace2, Atp1b1, Atp1b2, Atp1b3, Cltrn, Hfe, Wnk3

Further genes annotated to more specific terms (21):
Arfgap2, Nherf1, Ank2, Rangrf, Fhl1, Cachd1, Akt1, Gnb1, Abcc9, Actn2, Ank3, Smdt1, Lrrc38, Gnao1, Lrrc26, Lrrc52, Lrrc55, Sting1, Akap9, Stim1, Gng2
